# spliceosomal tri-snRNP complex assembly

Organism: Mus musculus
Source: Gene Ontology annotations
Aspect: biological process
Evidence codes: IBA biological aspect of ancestor; IEA electronic annotation; ISO sequence orthology; ISS sequence or structural similarity

The formation of a tri-snRNP complex containing U4 and U6 (or U4atac and U6atac) snRNAs and U5 snRNAs and associated proteins. This includes reannealing of U4 and U6 (or U4atac and U6atac) snRNAs released from previous rounds of splicing to reform the U4/U6 snRNP (or U4atac/U6atac snRNP) as well as the subsequent association of the U5 snRNP with the U4/U6 snRNP (or U4atac/U6atac snRNP) to form a tri-snRNP that is ready to reassemble into another spliceosome complex.

Genes annotated directly (6):
- Cd2bp2 (CD2 cytoplasmic tail binding protein 2): involved in, IBA; IEA
- Lsm2 (LSM2 homolog, U6 small nuclear RNA and mRNA degradation associated): acts upstream of or within, ISO
- Prpf31 (pre-mRNA processing factor 31): acts upstream of or within, ISO PMID:11867543 | involved in, IEA; ISS; ISO
- Prpf6 (pre-mRNA splicing factor 6): involved in, ISS; IBA; IEA; ISO
- Tssc4 (tumor-suppressing subchromosomal transferable fragment 4): involved in, ISS; IBA; IEA; ISO
- Usp4 (ubiquitin specific peptidase 4): involved in, ISS; IBA; IEA; ISO

Genes annotated directly: involved in, ISS; IEA; ISO (5):
- Prpf19 (pre-mRNA processing factor 19)
- Prpf3 (pre-mRNA processing factor 3)
- Prpf4b (pre-mRNA processing factor 4B)
- Prpf8 (pre-mRNA processing factor 8)
- Sart3 (squamous cell carcinoma antigen recognized by T cells 3)

Genes annotated directly: involved in, IEA (818):
Gm24399, Gm25380, Gm22509, Gm25565, Gm24701, Gm25020, Gm23981, Gm26139, Gm23116, Gm23097, Gm23035, Gm26181, Gm25903, Gm25579, Gm22549, Gm22290, Gm24508, Gm23629, Gm24775, Gm23567, Gm23516, Gm25577, Gm23790, Gm26055, Gm25684,
Gm24593, Gm24185, Gm22060, Gm22929, Gm22623, Gm23645, Gm24234, Gm24651, Gm24490, Gm22523, Gm23714, Gm25806, Gm22308, Gm22236, Gm22720, Gm23207, Gm24537, Gm22116, Gm26359, Gm23378, Gm23926, Gm24263, Gm26091, Gm23535, Gm24922,
Gm24735, Gm22345, Gm23793, Gm22645, Gm23847, Gm26164, Gm22950, Gm24340, Gm23275, Gm25995, Gm22335, Gm24797, Gm25895, Gm25784, Gm24097, Gm26331, Gm22296, Gm23308, Gm23690, Gm26065, Gm22621, Gm23947, Gm23889, Gm22443, Gm22148,
Gm23379, Gm25328, Gm23815, Gm23864, Gm26327, Gm23975, Gm22063, Gm22749, Gm24256, Gm24211, Gm22286, Gm22251, Gm22886, Gm25681, Gm23623, Gm22446, Gm23494, Gm22827, Gm22747, Gm24459, Gm24168, Gm22107, Gm23610, Gm24218, Gm23109,
Gm22708, Gm25335, Gm26187, Gm23858, Gm24499, Gm25879, Gm22675, Gm24502, Gm26420, Gm24407, Gm22818, Gm26240, Gm26133, Gm25792, Gm23441, Gm23421, Gm24635, Gm24410, Gm24259, Gm22044, Gm22087, Gm22628, Gm26011, Gm24465, Gm22127,
Gm24164, Gm23625, Gm24919, Gm24121, Gm23879, Gm22779, Gm23044, Gm25473, Gm24468, Gm23042, Gm24839, Gm25494, Gm25135, Gm26056, Gm23453, Gm23627, Gm23229, Gm22085, Gm24674, Gm24582, Gm23901, Gm22971, Gm24129, Gm25622, Gm24202,
Gm23248, Gm23354, Gm24437, Gm24283, Gm24817, Gm23013, Gm23242, Gm22699, Gm24449, Gm23805, Gm22070, Gm26424, Gm22381, Gm23117, Gm22245, Gm26314, Gm24695, Gm25179, Gm22079, Gm26271, Gm24162, Gm25563, Gm25006, Gm25258, Gm23545,
Gm25814, Gm26122, Gm22686, Gm23199, Gm26064, Gm23264, Gm25143, Gm23721, Gm26402, Gm24131, Gm22378, Gm25794, Gm26063, Gm26357, Gm23138, Gm23970, Gm23337, Gm24522, Gm22573, Gm24261, Gm24878, Gm22458, Gm24521, Gm22221, Gm22808,
Gm26373, Gm23955, Gm23144, Gm22301, Gm24646, Gm22593, Gm22618, Gm25412, Gm24356, Gm25851, Gm26439, Gm23579, Gm22997, Gm25014, Gm22805, Gm24223, Gm25131, Gm23041, Gm25112, Gm24457, Gm23733, Gm25081, Gm25935, Gm25338, Gm25985,
Gm23349, Gm23096, Gm23169, Gm23434, Gm22502, Gm25867, Gm23258, Gm23814, Gm23244, Gm22476, Gm22542, Gm23817, Gm24630, Gm24207, Gm22392, Gm25698, Gm23523, Gm25538, Gm22069, Gm25268, Gm25799, Gm23302, Gm24917, Gm24737, Gm25312,
Gm24491, Gm26369, Gm22004, Gm24669, Gm23113, Gm22985, Gm23287, Gm23205, Gm26437, Gm24750, Gm23462, Gm23656, Gm22055, Gm24614, Gm22302, Gm24456, Gm25039, Gm23483, Gm22031, Gm25918, Gm22605, Gm24002, Gm26007, Gm23231, Gm24285,
Gm25126, Gm25205, Gm22977, Gm25834, Gm25739, Gm23093, Gm25404, Gm22654, Gm25797, Gm25321, Gm26000, Gm22577, Gm25793, Gm25270, Gm24697, Gm23148, Gm25309, Gm24317, Gm24631, Gm26002, Gm24870, Gm25982, Gm25147, Gm24382, Gm24927,
Gm27449, Gm25217, Gm24316, Gm24667, Gm26430, Gm23941, Gm24265, Gm24481, Gm24374, Gm25102, Gm24704, Gm25204, Gm24836, Gm25634, Gm25755, Gm25061, Gm23203, Gm24035, Gm25828, Gm24435, Gm23422, Gm23792, Gm22229, Gm26159, Gm24762,
Gm25716, Gm24611, Gm25099, Gm26071, Gm25930, Gm22019, Gm23331, Gm24538, Gm24851, Gm22597, Gm25464, Gm26446, Gm23104, Gm24042, Gm25023, Gm26180, Gm25269, Gm24897, Gm23080, Gm25798, Gm23731, Gm24833, Gm25104, Gm24304, Gm26328,
Gm25137, Gm22279, Gm22260, Gm22336, Gm26473, Gm22062, Gm23754, Gm24311, Gm25284, Gm23102, Gm25163, Gm26479, Gm23520, Gm22479, Gm22444, Gm24150, Gm23649, Gm26226, Gm24708, Gm25337, Gm25629, Gm23293, Gm24423, Gm22540, Gm25384,
Gm24968, Gm24796, Gm22740, Gm25805, Gm26143, Gm24142, Gm22764, Gm23460, Gm23846, Gm23570, Gm22452, Gm25596, Gm22685, Gm25160, Gm25199, Gm26403, Gm23214, Gm24592, Gm24086, Gm23429, Rnu5g, Gm22557, Gm25323, Gm25768, Gm23269,
Gm25827, Gm26127, Gm24754, Gm25401, Gm22305, Gm25332, Gm23503, Gm24965, Gm25512, Gm26044, Gm22454, Gm25644, Gm24676, Gm25618, Gm23402, Gm26449, Gm26227, Gm22974, Gm25054, Gm25811, Gm26245, Gm23445, Gm22249, Gm26178, Gm25705,
Gm25414, Gm26239, Gm23390, Gm24445, Gm26022, Gm24565, Gm23977, Gm24043, Gm23428, Gm23151, Gm24655, Gm25628, Gm25968, Gm22828, Gm22140, Gm25924, Gm22122, Gm23058, Gm25518, Gm24661, Gm25186, Gm26138, Gm23676, Gm26176, Gm25132,
Gm25207, Gm24846, Gm22215, Gm24517, Gm24887, Gm25549, Gm24863, Gm22045, Gm23216, Gm25047, Gm22212, Gm23059, Gm24149, Gm23431, Gm22263, Gm26285, Gm26255, Gm25873, Gm24430, Gm22681, Gm26425, Gm24381, Gm23942, Gm26166, Gm22975,
Gm23095, Gm26008, Gm24400, Gm24594, Gm23056, Gm22365, Gm25521, Gm25819, Gm26454, Gm26099, Gm23185, Gm23124, Gm25633, Gm25364, Gm22572, Gm25899, Gm26435, Gm26214, Gm24018, Gm24905, Gm22157, Gm22307, Gm22716, Gm23137, Gm22575,
Gm23507, Gm23677, Gm26017, Gm22960, Gm24892, Gm22663, Gm22067, Gm23725, Gm26207, Gm26204, Gm22969, Gm22078, Gm26378, Gm22364, Gm22321, Gm26206, Gm24448, Gm23318, Gm23506, Gm26500, Gm25598, Gm22265, Gm24925, Gm24831, Gm24296,
Gm26084, Gm24765, Gm25541, Gm25637, Gm26062, Gm24198, Gm23226, Gm25886, Gm25142, Gm24716, Gm26375, Gm22448, Gm25599, Gm25425, Gm23622, Gm25558, Gm24678, Gm23298, Gm22129, Gm25619, Gm23336, Gm26254, Gm24319, Gm26253, Gm25670,
Gm25810, Gm26076, Gm25257, Gm22713, Gm22503, Gm24128, Gm25141, Gm24527, Gm22935, Gm23316, Gm25354, Gm24384, Gm26485, Gm25078, Gm23167, Gm25431, Gm24856, Gm24875, Gm23025, Gm24492, Gm23219, Gm25552, Gm22013, Gm26487, Gm24126,
Gm22105, Gm22281, Gm24536, Gm23856, Gm26249, Gm24178, Gm22139, Gm23111, Gm25578, Gm22021, Gm22885, Gm22294, Gm26279, Gm24144, Gm25101, Gm23143, Gm24274, Gm23140, Gm25740, Gm24535, Gm24940, Gm22576, Gm23585, Gm26228, Gm23691,
Gm24805, Gm23641, Gm23142, Gm26111, Gm25801, Gm26054, Gm23655, Gm25253, Gm24546, Gm25516, Gm22883, Gm22543, Gm24612, Gm23055, Gm24003, Gm26441, Gm22297, Gm25600, Gm26371, Gm23369, Gm23459, Gm25024, Gm22583, Gm23924, Gm24848,
Gm22113, Gm22056, Gm26497, Gm22717, Gm23712, Gm23125, Gm25045, Gm24686, Gm24596, Gm26072, Gm22450, Gm23410, Gm22550, Gm25937, Gm22474, Gm24569, Gm24414, Gm25080, Gm25609, Gm26335, Gm23573, Gm26325, Gm24901, Gm25897, Gm23940,
Gm22089, Gm24928, Gm26501, Gm25657, Gm25313, Gm23463, Gm22995, Gm23648, Gm23186, Gm26128, Gm22887, Gm22766, Gm24464, Gm22491, Gm23794, Gm24552, Gm24254, Gm23032, Gm23664, Gm23423, Gm23031, Gm22606, Gm24292, Gm22264, Gm23341,
Gm22845, Gm25176, Gm26049, Gm22057, Gm22633, Gm22951, Gm23730, Gm26129, Gm22061, Gm25390, Gm25235, Gm25626, Gm22114, Gm24182, Gm25542, Gm22106, Gm22880, Gm22208, Gm23103, Gm22090, Gm24947, Gm23355, Gm24393, Gm23002, Gm22783,
Gm25416, Gm22534, Gm25362, Gm23851, Gm25964, Gm26177, Gm22829, Gm23966, Gm23196, Gm23932, Gm26468, Gm26104, Gm23412, Gm23461, Gm22733, Gm25245, Gm22359, Gm25652, Gm26061, Gm25929, Gm25289, Gm24668, Gm23819, Gm25457, Gm25482,
Gm24861, Gm26189, Gm25898, Gm26411, Gm26203, Gm25450, Gm22421, Gm23191, Gm25525, Gm23614, Gm24116, Gm23194, Gm24204, Gm23312, Gm24707, Gm25812, Gm25881, Gm22956, Gm23210, Gm23538, Gm25008, Gm26257, Gm25672, Gm22226, Gm24921,
Gm23057, Gm25326, Gm23515, Gm23958, Gm22169, Gm24099, Gm23350, Gm26478, Gm23241, Gm25696, Gm26066, Gm22500, Gm24268, Gm24461, Gm24504, Gm24867, Gm25524, Gm25875, Gm26131, Gm24871, Gm25322, Gm24267, Gm25815, Gm22753, Gm23003,
Gm24388, Gm22287, Gm25781, Gm25327, Gm25453, Gm25279, Gm22259, Gm24392, Gm22578, Gm24415, Gm23448, Gm23038, Gm22351, Gm23452, Gm25623, Gm22746, Gm24141, Gm22638, Gm26107, Gm22165, Gm22306, Gm22965, Gm25177, Gm25522, Gm22769,
Gm22591, Gm26038, Gm26125, Gm25294, Gm25987, Gm24378, Gm22608, Gm23247, Gm23848, Gm22005, Gm23407, Gm25718, Gm22418, Gm23678, Gm23326, Gm22911, Gm22333, Gm26101

Identifier: GO:0000244
Synonyms: assembly of spliceosomal tri-snRNP; spliceosomal tri-snRNP assembly
Parent terms: is a spliceosomal snRNP assembly
